Organism: Canis lupus familiaris
Source: Gene Ontology annotations
Aspect: cellular component
Evidence codes: IEA electronic annotation

Genes annotated directly (2):
- COBL (cordon-bleu WH2 repeat protein): located in, IEA
- PLS1 (plastin 1): located in, IEA

GO term: terminal web
An actin-rich cytoskeletal network located beneath the microvilli of the apical plasma membrane of polarized epithelial cells. In addition to actin filaments, the terminal web may contain actin-binding proteins, myosin motor proteins, and intermediate filaments. The terminal web can function as a contractile structure that influences the spatial distribution of microvilli as well as the development and morphogenesis of tissues containing polarized epithelial cells.
Identifier: GO:1990357
Parent terms: is a cortical actin cytoskeleton
